Organism: Homo sapiens
Source: Harmonizome dataset InterPro Predicted Protein Domain Annotations
Set type: protein domain
Association: protein-protein domain associations by sequence similarity to domain signatures
Measurement: association by computational motif search

Genes (10):
- INPP5A (inositol polyphosphate-5-phosphatase A)
- INPP5B (inositol polyphosphate-5-phosphatase B)
- INPP5D (inositol polyphosphate-5-phosphatase D)
- INPP5E (inositol polyphosphate-5-phosphatase E)
- INPP5J (inositol polyphosphate-5-phosphatase J)
- INPP5K (inositol polyphosphate-5-phosphatase K)
- INPPL1 (inositol polyphosphate phosphatase like 1)
- OCRL (OCRL inositol polyphosphate-5-phosphatase)
- SYNJ1 (synaptojanin 1)
- SYNJ2 (synaptojanin 2)

Gene set: Inositol polyphosphate-related phosphatase
Link: https://www.ebi.ac.uk/interpro/entry/IPR000300
